Set: DNA damage checkpoint (GO:0000077)
Species: Caenorhabditis elegans
Database: WormEnrichr library GO Biological Process AutoRIF Predicted zscore
Set type: genes predicted for the term from their co-expression with genes already linked to it

Genes (200):
abi-1, act-2, alg-5, ani-1, apc-1, ari-1.4, asps-1, B0261.7, bath-2, bath-30, brf-1, C08F8.3, C13G5.2, C16C8.12, C27D9.1, C28A5.1, C49F5.6, C50B6.3, C50E3.5, C50F2.2, ccep-97, cdc-25.1, cep-1, citk-2, cpb-3,
ctf-4, cyk-4, D1044.6, daf-18, deps-1, dgtr-1, dna-2, dnsn-1, drsh-1, dsb-2, dscc-1, duo-1, duo-3, dut-1, efl-1, egc-2, egg-3, eri-1, exo-1, F07H5.10, F23D12.2, F26A1.1, F26G1.1, F40F8.11, F41G3.6,
F46B6.5, F52B5.2, F55A11.4, F56C9.6, F56D2.2, F57C9.4, fbxa-206, fem-3, fsn-1, gla-3, gld-3, glh-3, glp-1, gon-14, gon-4, H04D03.2, H31G24.3, har-2, hcp-1, hcp-4, heri-1, him-1, him-17, hira-1, hop-1,
hpo-40, hpr-17, hrpk-2, hsr-9, htp-3, icp-1, ifet-1, ima-1, ima-2, ints-7, inx-14, inx-22, isw-1, K09E3.7, K12D12.5, klc-1, klp-19, let-99, lex-1, lin-54, lotr-1, mbtr-1, mcm-10, meg-1, meg-2,
meg-4, memi-1, memi-2, memi-3, mes-4, mex-5, mex-6, mina-1, mip-1, mip-2, mre-11, msh-2, msh-6, mut-7, nasp-2, nefr-1, nemp-1, nmy-2, nop-1, nos-1, npp-10, nse-4, ntl-2.2, oops-1, orc-1,
orc-4, pash-1, pgap-1, picc-1, pig-1, plk-1, pold-1, pole-1, polq-1, puf-5, puf-6, R06C7.2, R119.1, rad-51, rad-54.L, rcor-1, rga-3, rif-1.1, rmh-1, rnp-8, rpap-2, rpb-3, rtel-1, scc-1, sep-1,
set-14, set-24, sin-3, smc-4, smc-5, smc-6, smgl-2, sna-2, snpc-1.2, snpc-4, spd-2, spn-4, sqv-5, sumv-1, sun-1, syp-5, T05F1.2, T07C4.3, T13F2.6, T22D1.5, T24D1.2, tbc-2, tbp-1, tcab-1, tdpt-1,
tim-1, trcs-2, unc-59, usip-1, usp-46, W03C9.2, W05F2.6, W06B4.1, wago-1, wdr-5.3, wee-1.3, xnd-1, Y119C1A.1, Y14H12B.2, Y24F12A.1, Y43E12A.3, Y54G2A.12, ythc-2, zen-4, zif-1, zim-3, zipt-7.1, ZK973.1, ztf-1, ztf-8
